SP110 (SP110 nuclear body protein)
Homo sapiens, ChEA3 tissue library, urinary

Content: genes co-expressed with the factor in samples of this tissue

Co-expressed genes (300):
SP140 CARINH TRAF3IP3 PARP9 SLC9A9 PSMB9 IFIH1 CD38 LGALS9 SP100 CD48 CMPK2 TAP1 RSAD2 FCGR1A TMEM35B CH17-472G23.2 IFIT3 GPR65 OAS2 CCDC32 NMI APOBEC3G SASH3 IFI44
KLRK1 DTX3L LAT VNN2 MPEG1 IFIT2 GBP1 GBP5 TMSB4XP4 SNX18P26 SLAMF6 RIGI PARP14 TRANK1 CD27 STARD5 ZNF267 STX17 RP11-353N4.5 ZNF860 IDS PLGLB1 HERC6 FAM231D IL15
FCGR2B PLSCR1 NCKAP1L SEC22B DDX60 FCRL3 RPL7P52 ITGAL ISG20 ZC3HAV1 DPYD ZC3H6 TRDC EPSTI1 TLR6 MLKL ANXA2R PYHIN1 RASGEF1B OAS1 SIGLEC14 IGKC ZNF831 RP11-495P10.10 CALHM6
TRIM69 SAMD9L KCNJ13 CYLD NT5C1B APOL6 BTN3A3 STEAP4 IL15RA APBB1IP SP140L AC007283.4 RP11-434D12.1 FMO2 P2RY13 CXCR6 ARHGEF38 AC000095.12 CTSS MMAA PCED1B GHRL BTN3A1 AC093642.5 TLR1
STAT1 IL17RA EVI2B IGKJ4 RPL23AP74 EIF2AK2 PSMB8 UHRF2P1 FYB1 RGS13 HMGN2P46 IGKJ1 HLA-B RP11-43F13.1 RP11-33B1.1 CH17-478G19.2 GANC RP11-1223D19.1 MOB1A CD2 GOLM2 B2M AC027612.6 RP11-467J12.4 LILRB1
CASP8 TNFRSF10A SKINT1L SAMHD1 ALG1L2 RP11-568K15.1 FAS STON1-GTF2A1L SIGLEC8 XX-CR54.1 APOBEC3F RRN3P3 RRN3P2 MKNK1 ACYP2 LAX1 BTN3A2 CD96 RPL23AP34 LINC03124 CD84 CDC42EP3 RP3-370M22.8 IKZF3 CSNK1G1
RP13-512J5.1 SEC16B PHF11 RCSD1 BMS1P17 RAB27A PLGLB2 OASL CH17-385C13.2 BP-21264C1.1 INSL6 RNF103 VDAC1P8 AP003419.11 C3orf86P RP11-74C1.2 CREB1 AC108938.5 POLR1HASP ADAP2 AC007326.1 STK4 GRAMD2B DDX60L PLEKHA2
ZNF80 HYCC2 GPR55 LINC00674 PA2G4P4 SIGLEC17P RP11-507M3.1 ZNFX1 KRT18P57 NFATC3 KCNN3 SIGLEC9 SCN9A TIRAP RP11-553K23.2 SPDYE1 LINC00431 MX1 AC002429.5 FCGR1BP DRAM1 TMF1 RPL23AP11 AC007875.2 MTERF1
LRRC37A15P RP5-1173I20.1 ZNF718 TRIM14 SIRPB2 RPL23AP1 PPP3CC GNRHR ZBP1 FGF14 AC068279.3 TRIM21 RP11-815J4.6 RP11-453E17.3 RP11-295P9.13 IGKJ2 RPL23AP32 ART4 SEPTIN14P19 SLAMF8 FTCDNL1 IL21R AC129778.2 EXO5 TIGIT
ISG15 NKAPP1 LMLN OAS3 HLA-DQB2 LILRA1 RCAN3 PARP12 HSD3BP5 FAM161B RPS21P4 SNX20 NCF2 FTH1P8 FPR3 RP11-346M5.1 TRIM56 OR10Y1P RP11-504P24.3 GJA9 RP11-894J14.5 RP11-252A24.2 VXN EHBP1 IFI35
CC2D2B FCGR2C RP11-345P4.6 HERC5 ERMAP IFNG PIK3R6 SULT1A4 HDAC9 P2RX7 RP3-465N24.5 CD99P1 RP11-340E6.1 RP11-496H1.1 SUGT1P3 ANKRD20A17P PDE4DIPP4 TZMP1 ADIPOQ RPL23AP18 IFITM3 IGKJ3 IFI27 CD3G TNFSF14
AC093616.4 HLA-A LINC01347 AC092798.2 WASHC2EP ZNF564 IFNL1 FAM91A3P LILRB4 IFI44L CLEC2D TPRG1 EVI2A SLC19A3 ULK4 RP11-274B21.13 RP11-55J15.2 AMY1A AMY1B TMEM62 ADAM20P1 NINJ2 DUSP19 IFNWP19 RP11-456N14.6
